Organism: Homo sapiens
Source: Harmonizome dataset TargetScan Predicted Conserved microRNA Targets
Set type: microRNA
Association: target gene-microRNA associations predicted using conserved miRNA seed sequences
Measurement: association by computational motif search

Genes (65):
WNT1, SOX12, ABHD8, SCRT1, UNC13A, JUN, ADGRL1, NOL6, MELTF, OLIG1, RBBP8NL, ASPNAT, PDGFB, NWD1, SIT1, ISOC2, NAPA, ARCN1, HSF4, VAMP2, TGM2, INKA2, NCDN, FBXO24, ZNF385A,
KCNN4, ALX4, COG5, PLPP7, RNF40, NXPE3, EVA1B, NHSL3, MNT, PRSS8, PRR12, NECTIN1, SND1, SLCO2B1, GRIK5, PRCD, FBXO41, KMT2D, JUNB, CRTC1, TCEANC2, FBXO45, ZBTB7B, AAK1, SP7,
MED29, PPFIA3, ANKRD52, CPLX2, LINC01465, RASL10B, NBEAL2, FKBP5, PLEKHM3, ARHGAP35, NEUROD2, NFIX, CCDC85C, NCS1, CCDC97

Set: hsa-miR-4697-5p
Link: http://www.targetscan.org/cgi-bin/targetscan/vert_70/targetscan.cgi?mirg=hsa-miR-4697-5p
